GO term: negative regulation of actin filament binding
Species: Candida albicans SC5314
Database: Gene Ontology annotations
Description: Any process that stops, prevents or reduces the frequency, rate or extent of actin filament binding.
Identifier: GO:1904530
Synonyms: down regulation of actin filament binding; down regulation of F-actin binding; down-regulation of actin filament binding; down-regulation of F-actin binding; downregulation of actin filament binding; downregulation of F-actin binding
Parent terms: is a negative regulation of protein binding
Aspect: biological process
Evidence codes: IEA electronic annotation

Genes annotated directly (2):
- SAC6 (fimbrin): acts upstream of or within, IEA
- TPM2 (tropomyosin): acts upstream of or within, IEA
